Organism: Homo sapiens
Source: ChEA3 tissue library, all tissues
Content: genes co-expressed with the factor in samples of this tissue

Co-expressed genes (300):
RPL35P6, SRRD, ARSLP1, GAPDHP27, VN1R12P, BNIP3P10, THAP6, GUF1, ZNF826P, BNIP3P26, PDS5B, RP11-101B14.1, IL22, AKAP5, NXPH1, SUGT1, EIF4EP2, SAMD8, SNRPGP4, FAR2, IL17F, NUDCD1, UBA3, CEP170P1, TMEM41B,
RP11-57A24.2, ZUP1, RP3-391O22.3, DPY19L1P1, TSG101, GPR158, SLC35G2, RNF14, NHEJ1, PLCE1, PLEKHD1, ZDHHC23, ZNF43, CTD-3006G17.2, RBBP9, GPC5, ZNF286B, SUMO1, PPP1R37, ARIH2OS, UTP23, ACOXL, ZFP90, MOCS3, ZC2HC1A,
LRRC27, ZSWIM7, GYG2P1, B3GNT6, TRPC4, COG5, TGIF2, RBM48, BLOC1S3, NANOG, RP11-307A17.2, PGAM1P5, SPICE1, SMARCAD1, POLR3C, ZNF761, ZSCAN16, RRP15, ZNF285, RP11-435I10.4, ENPP4, IRGM, PRDX3, AL353898.1, UBE2W,
RAB18, CD58, SCGN, LCA5L, RP11-578F21.3, DMBT1L1, RSPH10B2, SCFD1, CWC27, TRMT10C, RP11-356M20.2, UBE2V2, AC008565.1, MYNN, SMIM31, KNSTRN, PCDHGA5, ZC3H10, ZNF790, LIAS, ITFG1, SPATS2, SLC71A3P, LIN7C, DCAF13,
RPS20P1, MGAT4EP, TMEM14B, RAB1A, ENPP7P1, UTP6, RP11-1099M24.8, RP11-49K24.5, TMEM106A, HMGXB4, ACTG1P11, ACTG1P2, ANAPC15, RP11-119H12.4, MPHOSPH6, HACL1, ZGRF1, CAMK1G, SPCS2P4, GSTCD, LEPROTL1, AC006116.22, ZBTB44, SPP2, PDHB,
ZNF214, DYNLT3, PRR4, RP11-1070B7.3, TIMM21, UTP11, GTF2IP7, ZNF665, ZNF570, ZNF271P, CLHC1, TMTC3, MED12L, N4BP2, CALM2, AC074141.1, PKD1L2, AC019070.1, PHAX, VBP1, CCDC150, TRIP4, HAUS6P3, NXNL1, TRNT1,
FNBP1L, ZNF285BP, MKRN2, ANGEL2, LGSN, PHOSPHO2, ZNF606, GSTA4, FFAR4, SLC10A7, NLGN4Y, SRP14, RP11-820K3.3, SRP9, TMEM105, HNRNPA1P56, IZUMO1, MRPL22, FAR2P3, PDZD8, AC092641.2, ZNF12, AC073065.3, WBP2NL, RP11-460N20.7,
RPL7AP11, ALG8, KBTBD6, METTL22, SSBP2, FPGT, UFM1, CABP4, RP11-74M13.4, PCYT1B, CRYZL1, RP11-1264N5.1, SCG3, MRPL42, DENND10, ZNF594, RPP14, HSP90AB2P, ZDHHC13, CCDC15, RP4-635E18.9, IPO5P1, SLC35A1, CCT4P2, NAPG,
CH17-262O2.1, ENAH, RPL39P34, PRPS2, TCF23, CEBPZOS, MRPS31P5, ZNF876P, RPL21P12, MTND2P9, EIF4BP2, SERAC1, ZMYM1, TEFM, PIGP, CEACAM22P, ORC3, OSGEPL1, RPAIN, RP11-515E23.1, NUPR2, VPS35L, ELOF1, FMO4, CRIPTO3,
REDIC1, RPL5P15, ZNF649, ATP5F1AP7, ZNF568, FAM221B, HMGN2P46, NCK1, ING3, NEK3, SNTG1, C1orf167, AC110926.4, VPS35P1, ULK4P2, MORF4L1, METTL6, MCF2L2, WBP4, AC016582.2, DLX5, C22orf42, RP11-339B9.1, LRRC37A5P, AC129778.2,
RP11-122L4.2, CHP1, SLC13A4, SYTL4, ZNF540, EYA3, ZIM3, DMC1, NDUFV2P1, CLGN, ZNF793, RPS24P6, CATSPERG, TMPRSS11BNL, NLN, EEF1E1, TRDMT1, DDX52, RP11-80H18.3, HOGA1, MYCBPAP, SLC25A17, DNAJC8, FARSB, CFAP92,
TSEN2, ANKRD12, TRIAP1, TMEM236, ELOVL6, ARL13B, ZC3H14, SLC50A1, ISG20L2, NAA15, PLPP5, RIPPLY2, ZNF426, TMPRSS11GP, COX15, RP11-7G12.1, RP11-586D19.1, ZNF626, KRTAP9-6, CTD-2583A14.1, PALS2, ZNF611, TEX35, GAD1, IL17RD

Transcription factor: ZNF613 (zinc finger protein 613)
